Organism: Xenopus laevis
Source: Alliance of Genome Resources disease annotations
Evidence codes: IEA electronic annotation

Associated genes (1):
- KIAA0586.L (KIAA0586 L homeolog): implicated via orthology, IEA based on KIAA0586 (Hsa)

Disease: short-rib thoracic dysplasia 14 with polydactyly
An asphyxiating thoracic dystrophy that has material basis in homozygous mutation in the KIAA0586 gene on chromosome 14q23.
Identifier: DOID:0110096
Synonyms: SRTD14
Parent terms: is a asphyxiating thoracic dystrophy; is a autosomal recessive disease
